# 46, XY Disorders of Sex Development

Organism: Rattus norvegicus
Source: Rat Genome Database disease ontology annotations
Evidence codes: ISO sequence orthology

Congenital conditions in individuals with a male karyotype, in which the development of the gonadal or anatomical sex is atypical.

Genes annotated directly (11):
- Amhr2 (anti-Mullerian hormone receptor type 2): ISO from ClinVar PMID:25741868
- Cyp11a1 (cytochrome P450, family 11, subfamily a, polypeptide 1): ISO from CTD PMID:11502818
- Fgfr3 (fibroblast growth factor receptor 3): ISO from ClinVar PMID:37432935
- Gata4 (GATA binding protein 4): ISO from ClinVar PMID:18672102
- Lhcgr (luteinizing hormone/choriogonadotropin receptor): ISO from CTD PMID:19887492
- Lrp2 (LDL receptor related protein 2): ISO from ClinVar PMID:20359920
- Nr5a1 (nuclear receptor subfamily 5, group A, member 1): ISO from CTD; ISO from ClinVar PMID:10369247
- Srcap (Snf2-related CREBBP activator protein): ISO from ClinVar PMID:25741868
- Sry (sex determining region Y): ISO from ClinVar PMID:25741868
- Zfpm2 (zinc finger protein, multitype 2): ISO from ClinVar PMID:25741868
- Znrf3 (zinc and ring finger 3): ISO from ClinVar PMID:25741868

Genes annotated directly: ISO from ClinVar (7):
Adamts16 Chd7 Insr Nr2f2 Pkd1 Por Sox8

Further genes annotated to more specific terms (40):
Dhh, Tcf12, Map3k1, Ppp2r3c, Elp4, Scn2a, Srd5a2, Dhx37, Dmrt1, Akr1c2, Fgfr1, Hsd17b4, Sra1, Prokr2, Col5a1, Cdc45, Ar, Pnpla6, Cbx2, Brat1, Wfdc17, Slc35a2, Dmrt2, Hsd17b3, Kat7,
Fkbp4, Fgf8, Spry4, Amh, Prok2, Sox10, Sox9, Nr0b1, Pax6, Wt1, Wdr11, Hhat, Stat1, Glb1, Star

Identifier: DOID:9003766
Synonyms: 46 XY DIFFERENCES OF SEX DEVELOPMENT; 46,XY DSD; Disorder of Sex Development, 46,XY; Male Pseudohermaphroditism; Male Pseudohermaphroditisms
Parent terms: is a disorder of sexual development
Child terms with annotated genes: Frasier syndrome (1); persistent Mullerian duct syndrome (2); chondrodysplasia-pseudohermaphroditism syndrome (1); 17-beta hydroxysteroid dehydrogenase 3 deficiency (5); Leydig cell hypoplasia (1); 46,XY complete gonadal dysgenesis (20); WAGR syndrome (3); Kallmann syndrome (12); Denys-Drash syndrome (2); androgen insensitivity syndrome (4); Pseudovaginal Perineoscrotal Hypospadias (3); Lipoid Congenital Adrenal Hyperplasia (2); Testicular Anomalies with or without Congenital Heart Disease (1)
